mislocalized nucleus during vegetative growth
Schizosaccharomyces pombe, PomBase single-locus phenotype annotations

A physical cellular phenotype observed in the vegetative growth phase of the life cycle in which a cell has a nucleus in an abnormal location. The normal location of a single nucleus is at the midpoint of the long axis of the cell (during mitotic telophase, daughter nuclei normally move away from the cell division site).

Identifier: FYPO:0002071
Synonyms: abnormal nucleus location during vegetative growth; abnormal nucleus position during vegetative growth; displaced nucleus during vegetative growth; mislocalised nucleus during vegetative growth; misplaced nuclei during vegetative growth; misplaced nucleus during vegetative growth
Parent terms: is a cellular physical quality phenotype during vegetative growth; is a mislocalized nucleus
Child terms with annotated genes: monoseptate vegetative cell with binucleate and anucleate compartments (32); telophase nuclear clustering (8); nucleus mislocalized towards cell tip during mitotic interphase (11); mislocalized nucleus during mitotic telophase (2)

Genes whose perturbation gives this phenotype (19):
- dnm1 (dynamin-related GTPase Dnm1): dnm1delta (deletion, microscopy) PMID:36633091
- gtb1 (gamma-tubulin): gtb1+ (wild_type, Overexpression, microscopy) PMID:10602257
- pfd2 (prefoldin subunit 2): pfd2delta (deletion, microscopy) PMID:33137104
- par1 (serine/threonine protein phosphatase PP2A regulatory subunit B-56 Par1): par1delta (deletion, microscopy) PMID:11707284
- tea2 (kinesin family plus-end directed microtubule motor Tea2): tea2delta (deletion, microscopy) PMID:36633091
- pfd5 (prefoldin subunit 5): pfd5delta (deletion, microscopy) PMID:33137104
- pfd3 (prefoldin subunit Pfd3): pfd3delta (deletion, microscopy) PMID:33137104
- sds23 (protein sds23): sds23delta (deletion, microscopy) PMID:31553675
- pfd1 (prefoldin subunit 1): pfd1delta (deletion, microscopy) PMID:33137104
- amo1 (nuclear rim protein Amo1): amo1delta (deletion, microscopy) PMID:15797925
- pfd6 (prefoldin subunit 6): pfd6delta (deletion, microscopy) PMID:33137104
- mmb1 (mitochondrial microtubule binder Mmb1): mmb1delta (deletion, microscopy) PMID:36633091
- alp1 (tubulin-specific chaperone cofactor D Alp1): alp1-1315 (unknown, Not assayed or wild type, microscopy) PMID:9450991
- pfd4 (prefoldin subunit 4): pfd4delta (deletion, microscopy) PMID:33137104
- nda2 (tubulin alpha 1): nda2-KM52 (unknown, microscopy) PMID:6887244
- atb2 (tubulin alpha 2): alp2-996 (nucleotide_mutation, Not assayed or wild type, microscopy) PMID:9658169
- nda3 (beta-1 tubulin): nda3-KM311 (amino_acid_mutation, Not assayed or wild type, microscopy) PMID:3040264; ben1- (unknown, Not assayed or wild type, microscopy) PMID:6887245; alp12-1828 (nucleotide_mutation, Not assayed or wild type, microscopy) PMID:9658169
- pik3 (phosphatidylinositol 3-kinase Pik3): pik3delta (deletion, microscopy) PMID:29975157
- rpn11 (proteasome regulatory particle lid subunit RPN11): rpn11delta (deletion, microscopy) PMID:7769002

Further genes annotated to more specific terms (43):
- alp11 (tubulin-specific chaperone cofactor B)
- ase1 (antiparallel microtubule cross-linking factor Ase1)
- bgs1 (primary septum and spore wall linear 1,3-beta-glucan synthase catalytic subunit Bgs1)
- byr4 (two-component GAP Byr4)
- cdt1 (DNA replication licensing factor Cdt1)
- clp1 (Cdc14 family protein phosphatase Clp1)
- cut2 (securin cut2)
- cut20 (anaphase-promoting complex platform subcomplex scaffold WD repeat subunit Apc4/Cut20)
- cut23 (anaphase-promoting complex TPR lobe subcomplex subunit Apc8)
- cut9 (anaphase-promoting complex TPR lobe subcomplex subunit Cut9/Apc6)
- dad5 (DASH complex subunit Dad5)
- dma1 (mitotic spindle checkpoint ubiquitin ligase Dma1)
- imp1 (importin alpha family nuclear import signal receptor adaptor Imp1)
- int6 (translation initiation factor)
- kin1 (MARK/PAR-1 kinase Kin1)
- klp5 (kinesin-8 family plus-end directed microtubule motor Klp5)
- lem2 (LEM domain nuclear inner membrane protein Heh1/Lem2)
- mal3 (microtubule-binding protein Mal3)
- mcl1 (DNA polymerase alpha accessory factor Mcl1)
- mde4 (microtubule-site clamp monopolin complex subunit Mde4)
- mis4 (adherin Mis4)
- mlo3 (RNA-binding protein Mlo3)
- mto1 (gamma tubulin complex linker Mto1)
- mto2 (gamma tubulin complex linker Mto2)
- myp2 (Myo3-like myosin II heavy chain myp2)
- plb1 (lysophospholipase 1)
- pol1 (DNA-directed DNA polymerase alpha catalytic subunit POL1)
- ppc89 (protein Ppc89)
- prp2 (U2 small nuclear RNA auxiliary factor small subunit, U2AF-59)
- rad26 (ATR checkpoint kinase regulatory subunit Rad26)
- rfc3 (DNA replication factor C complex subunit Rfc3)
- rpa2 (DNA-directed RNA polymerase I core subunit Rpa2)
- rpt2 (proteasome regulatory particle base subunit RPT2)
- rsp1 (random septum position protein, DNAJ domain protein Rsp1)
- scn1 (tRNA-Ala)
- scn2 (tRNA-Ala)
- sid2 (serine/threonine protein kinase (NDR family) Sid2)
- skb15 (p21-activated protein kinase inhibitor Skb15)
- SPOM_SPAC11D3.06 (MatE family transporter)
- SPOM_SPBC3H7.05C (uncharacterized protein)
- spp2 (DNA primase large subunit Spp2)
- toe3 (transcription factor)
- vps4 (AAA family ATPase Vps4)
